# positive regulation of Rho protein signal transduction

Organism: Xenopus tropicalis
Source: Gene Ontology annotations
Aspect: biological process
Evidence codes: IBA biological aspect of ancestor; IEA electronic annotation

Any process that activates or increases the frequency, rate or extent of Rho protein signal transduction.

Genes annotated directly (2):
- abra (actin binding Rho activating protein): acts upstream of or within, IEA | involved in, IBA
- LOC116407984 (actin-binding Rho-activating protein-like): acts upstream of or within, IEA | involved in, IBA

Genes annotated directly: involved in, IBA (8):
- itsn1 (intersectin 1)
- f2rl1 (F2R like trypsin receptor 1)
- arhgef3.2 (Rho guanine nucleotide exchange factor 3)
- akap13 (A-kinase anchoring protein 13)
- net1 (neuroepithelial cell transforming 1)
- arhgef3 (Rho guanine nucleotide exchange factor (GEF) 3, gene 1)
- LOC100490228
- itsn2 (intersectin 2)

Identifier: GO:0035025
Synonyms: up regulation of Rho protein signal transduction; up-regulation of Rho protein signal transduction; upregulation of Rho protein signal transduction
Parent terms: is a regulation of Rho protein signal transduction; is a positive regulation of small GTPase mediated signal transduction
Regulates: positively regulates Rho protein signal transduction
